Organism: Homo sapiens
Source: Harmonizome dataset DISEASES Text-mining Gene-Disease Association Evidence Scores 2025
Set type: disease
Association: gene-disease associations from automated text-mining of biomedical literature
Measurement: association by text-mining

Genes (41):
- NF1 (neurofibromin 1)
- NF2 (NF2, moesin-ezrin-radixin like (MERLIN) tumor suppressor)
- NFIC (nuclear factor I C)
- RASA1 (RAS p21 protein activator 1)
- TP53 (tumor protein p53)
- CD34 (CD34 molecule)
- ENO2 (enolase 2)
- KIT (KIT proto-oncogene, receptor tyrosine kinase)
- SUZ12 (SUZ12 polycomb repressive complex 2 subunit)
- CD99 (CD99 molecule (Xg blood group))
- CD99L2 (CD99 molecule like 2)
- CDKN2A (cyclin dependent kinase inhibitor 2A)
- SOX10 (SRY-box transcription factor 10)
- CALD1 (caldesmon 1)
- FES (FES proto-oncogene, tyrosine kinase)
- S100A1 (S100 calcium binding protein A1)
- MYOG (myogenin)
- SYP (synaptophysin)
- MBP (myelin basic protein)
- PDGFRA (platelet derived growth factor receptor alpha)
- NTRK1 (neurotrophic receptor tyrosine kinase 1)
- SMARCB1 (SWI/SNF related BAF chromatin remodeling complex subunit B1)
- EGFR (epidermal growth factor receptor)
- CEACAM5 (CEA cell adhesion molecule 5)
- MDM2 (MDM2 proto-oncogene)
- LZTR1 (leucine zipper like post translational regulator 1)
- RBMY1J (RNA binding motif protein Y-linked family 1 member J)
- CHRNB1 (cholinergic receptor nicotinic beta 1 subunit)
- EED (embryonic ectoderm development)
- AKT1 (AKT serine/threonine kinase 1)
- GFAP (glial fibrillary acidic protein)
- KITLG (KIT ligand)
- NRAS (NRAS proto-oncogene, GTPase)
- CDKN2B (cyclin dependent kinase inhibitor 2B)
- MTOR (mechanistic target of rapamycin kinase)
- CHP1 (calcineurin like EF-hand protein 1)
- MB (myoglobin)
- CGA (glycoprotein hormones, alpha polypeptide)
- CDC42 (cell division cycle 42)
- EVI2A (ecotropic viral integration site 2A)
- INSRR (insulin receptor related receptor)

Gene list: Neurofibrosarcoma
